Organism: Mus musculus
Source: miEAA, NPInter precursor

microRNAs (4):
mmu-mir-125a, mmu-mir-125b-1, mmu-mir-132, mmu-mir-212

microRNA set: NONMMUG028081
